Organism: Homo sapiens
Source: miEAA, miRTarBase mature

microRNAs (8):
hsa-miR-1288-5p hsa-miR-186-3p hsa-miR-2053 hsa-miR-3606-3p hsa-miR-4733-5p hsa-miR-5100 hsa-miR-513a-3p hsa-miR-513c-3p

microRNA set: CACNG6
